Organism: Mus musculus
Source: Gene Ontology annotations
Aspect: biological process
Evidence codes: IEA electronic annotation; ISO sequence orthology

Genes annotated directly (2):
- Acta2 (actin alpha 2, smooth muscle, aorta): involved in, ISO; IEA
- Mrtfa (myocardin related transcription factor A): involved in, ISO

GO term: positive regulation of hepatic stellate cell contraction
Any process that activates or increases the frequency, rate or extent of hepatic stellate cell contraction.
Identifier: GO:0061874
Parent terms: is a regulation of hepatic stellate cell contraction; is a positive regulation of actin filament-based movement
Regulates: positively regulates hepatic stellate cell contraction
